Curated Gene Ontology annotations of one organism
Evidence codes: EXP inferred from experiment; ISS sequence or structural similarity

cellular response to insulin stimulus (biological process, GO:0032869)
- bglapBGP (Osteocalcin 1): involved in, ISS
- bglap2 (Osteocalcin 2): involved in, ISS

glucose homeostasis (biological process, GO:0042593)
- bglapBGP: involved in, ISS
- bglap2: involved in, ISS

negative regulation of bone development (biological process, GO:1903011)
- bglapBGP: involved in, ISS
- bglap2: involved in, ISS

response to estrogen (biological process, GO:0043627)
- HSP90AB (Histidine kinase/HSP90-like ATPase domain-containing protein): involved in, ISS (occurs in liver)

ribosomal small subunit biogenesis (biological process, GO:0042274)
- rps3a (Small ribosomal subunit protein eS1): involved in, ISS

type B pancreatic cell proliferation (biological process, GO:0044342)
- bglapBGP: involved in, ISS
- bglap2: involved in, ISS

hormone activity (molecular function, GO:0005179)
- bglapBGP: enables, ISS
- bglap2: enables, ISS

structural constituent of bone (molecular function, GO:0008147)
- bglapBGP: enables, ISS
- bglap2: enables, ISS

apical plasma membrane (cellular component, GO:0016324)
- J9ZUR9 (H(+)-transporting two-sector ATPase): located in, ISS

cytoplasm (cellular component, GO:0005737)
- rps3a: located in, ISS
- HSP90AB: located in, ISS (part of liver)

cytosolic small ribosomal subunit (cellular component, GO:0022627)
- rpS11 (Small ribosomal subunit protein uS17): part of, ISS

extracellular region (cellular component, GO:0005576)
- bglapBGP: located in, EXP PMID:24185858
- bglap2: located in, EXP PMID:24185858

nucleus (cellular component, GO:0005634)
- rps3a: located in, ISS
- HSP90AB: located in, ISS (part of liver)

small-subunit processome (cellular component, GO:0032040)
- rps3a: part of, ISS

Organism: Solea senegalensis
